Transcription factor: ZBTB9 (zinc finger and BTB domain containing 9)
Species: Homo sapiens
Database: ChEA3 tissue library, heart
Content: genes co-expressed with the factor in samples of this tissue

Co-expressed genes (300):
CCNE1, TUBB, BLMH, CCT8, PHF13, CBX1, WDR5, FKBPL, RTCB, ENOPH1, RCC2, PRPF19, LRRC42, GNPDA1, GTF2H4, ZSCAN21, UTP18, NIPSNAP1, CHD1L, PCNA, SLC5A6, GTF2IP4, XRCC6, BYSL, GMPR2,
LSM2, CLP1, SF3A3, CBS, ERH, ZMYND19, GGCT, ACTL6A, PHF23, SNRPA, ATXN7L3, NOLC1, DNAAF2, PLPP6, SNRPB, RUVBL1, TMEM216, CDK5R1, HDGF, NRM, GART, GANAB, IMPDH2, RPS18, AEN,
TWNK, JPT2, LPAR2, ARHGEF16, ATIC, MKS1, SSRP1, NLN, NONO, BOD1, HMGB3, TP53, POLDIP3, NACC1, NUDT10, PSRC1, CAD, MCM7, CPSF4, SLC39A1, MMS19, HAUS1, PPT1, ZNF48, CPSF3,
FBL, NPM3, RUMY2, EIF3I, CCT3, ACIN1, IGLON5, BUD13, GAREM2, DSCC1, WDR46, BRSK1, ERCC3, KYAT3, NLGN2, CCAR2, EIF5A, MGME1, CHEK2, ABCF1, PES1, AKR1A1, FOXA3, MAGED4B, SMPD4,
E2F3, VPS25, MRM2, LAS1L, PARS2, TXLNG, GSTZ1, RNF4, EDC3, ERCC2, EEF1G, CCT5, RPS12, UBA1, KDM1A, SMARCD1, CNPY3, SPHK2, GEMIN4, EEF1A1P6, PABPC1L, PRKCSH, TRIAP1, NCAPG2, LFNG,
BRD8, FGFR4, PASK, LIG1, STX3, SLC4A11, PRELID1, TVP23C-CDRT4, PFN1, ALYREF, ZNF581, RRP9, YWHAH, CSTF2, PPP4C, CCT2, PSMD3, VARS1, PAPSS1, MTA2, TTLL12, TMEFF1, RPL10A, PIGW, DBN1,
CCDC137, SLC25A22, ZBED10P, IPO4, KIFC1, LTA4H, RPL12, TAF6, TCF3, KPTN, CNOT3, UNG, RNASEH2A, TRIM28, ELOVL6, C11orf98, SV2A, CNIH2, CD24, DPP3, BAX, QSOX2, ARMCX2, DCAF13, ZW10,
PAICS, TOP1MT, CDCA5, DBNDD1, EHMT2, GSPT2, RPL29, VPS33B, IDH1, EIF4H, EIF3D, ZNF740, NUP62, LYPLA2, PHF5A, ERGIC3, AGTRAP, ZNF146, CDC23, RPS17, KPNA2, XKR8, RAD54L, NLE1, NT5DC2,
SMARCB1, SNX12, WDR53, STX1B, EFTUD2, DCUN1D5, GMNN, CELSR3, PSMD10, SCAMP5, LDAH, PLCB3, KDELR1, CA11, ZBTB12, GPC2, WDCP, CH507-9B2.5, PRDX4, NECTIN2, PISD, MEIS3, CDK5RAP3, C20orf96, APEX1,
MCM2, HNRNPK, EFNA4, MAPK7, DDX42, PTBP1, SACK1H, SNRPA1, SALL2, PIERCE1, SULT4A1, ZNF202, ZBTB2, RPS24, KCND1, FAM32A, NHP2, OXSR1, RPA2, SF3B4, PODXL2, RRP1B, POLE3, TRAF7, MSH2,
GYG2, RP11-359E7.3, C8orf58, DQX1, TRIP6, ARF3, CDC20, TSR1, SSR2, MED22, ACD, TM9SF4, DDX31, STXBP2, FGFR1, XRCC5, AP1M2, KLHL17, TRAF2, DLGAP5, CENPH, TRAPPC6A, TM6SF2, SLC35F2, TLCD1,
ZIK1, TRPC4AP, RBM15B, HMGN1, SSC4D, PPP2R5D, ZNF391, NXT2, SND1, NAT10, DDX27, RUMY3, GDI2, ZNF625-ZNF20, HMGN4, C1orf174, SLC29A3, MCM6, TGIF2, DCAF15, OTUD5, PJA1, AATF, EEF1A1, NUP85
